Organism: Homo sapiens
Source: Human Phenotype Ontology gene annotations

Genes with this phenotype in their diseases (1):
- ETHE1 (ETHE1 persulfide dioxygenase): ethylmalonic encephalopathy (OMIM:602473, 1/1)

Phenotype: Elevated circulating butyrylcarnitine concentration
Concentration of O-butyrylcarnitine in the blood circulation above the upper limit of normal.
Identifier: HP:0033446
Synonyms: Elevated circulating O-butyrylcarnitine concentration
Parent terms: is a Elevated circulating C4-acylcarnitine concentration
